endocardial cushion
Danio rerio, ZFIN single-gene phenotypes, by affected structure or process

Swellings of tissue present between the endocardial and myocardial cell layers that will give rise to the interstitial cells of the cardiac valves.

Identifier: ZFA:0001317
Synonyms: endocardial cushions
Parent terms: is a anatomical entity; is a portion of tissue; part of endocardium
Aspect: zebrafish anatomy

Genes whose perturbation gives this phenotype (14):
- acta1b (actin alpha 1, skeletal muscle b): (quality) acta1b<s11/s11> ZDB-PUB-060503-2
- id4 (inhibitor of DNA binding 4): (increased distribution) id4<bns18/bns18>; ia5Tg ZDB-PUB-160220-8
- erp44 (endoplasmic reticulum protein 44): (lacks parts or has fewer parts of type cardiac muscle cell) WT + MO1-erp44 ZDB-PUB-141022-5
- ccm2 (CCM2 scaffold protein): (absent) ccm2<m201/m201>; s843Tg ZDB-PUB-150128-8
- adap2 (ArfGAP with dual PH domains 2): (morphology) AB + MO1-adap2 ZDB-PUB-140513-180
- med10 (mediator complex subunit 10): (absent) med10<m683/m683> ZDB-PUB-160628-12; (absent) WT + MO1-med10 ZDB-PUB-160628-12; (absent) WT + MO3-med10 ZDB-PUB-160628-12
- klf2a (KLF transcription factor 2a): (cell decreased amount) s843Tg + MO3-klf2a ZDB-PUB-101027-51
- cdh5 (cadherin 5): (morphology) AB + MO1-cdh5 ZDB-PUB-120111-33
- gata2a (GATA binding protein 2a): (cell decreased amount) s843Tg + MO1-gata2a ZDB-PUB-101027-51
- vcana (versican a): (morphology) AB + MO1-vcana ZDB-PUB-120111-33
- wtip (WT1 interacting protein): (absent) AB + MO2-wtip ZDB-PUB-160804-11
- axin1 (axin 1): (hyperplastic) axin1<tm13/tm13> ZDB-PUB-031014-8
- actc1a (actin alpha cardiac muscle 1a): (agenesis) actc1a<s434/s434>; s843Tg ZDB-PUB-120706-15; (agenesis) s843Tg + MO1-actc1a ZDB-PUB-120706-15
- med12 (mediator complex subunit 12): (absent) med12<t25870/t25870>; s896Tg ZDB-PUB-180724-6; (absent) med12<t25870/t25870> ZDB-PUB-180724-6
